# theta

Organism: Homo sapiens
Source: Harmonizome dataset GeneRIF Biological Term Annotations
Set type: biological term
Association: gene-biological term associations from literature-supported statements describing functions of genes
Measurement: association by literature curation

Genes (53):
- ANO1 (anoctamin 1)
- ANXA1 (annexin A1)
- APP (amyloid beta precursor protein)
- BAD (BCL2 associated agonist of cell death)
- BCL10 (BCL10 immune signaling adaptor)
- BDNF (brain derived neurotrophic factor)
- CD28 (CD28 molecule)
- CD80 (CD80 molecule)
- CHRM2 (cholinergic receptor muscarinic 2)
- CXCL8 (C-X-C motif chemokine ligand 8)
- CYP17A1 (cytochrome P450 family 17 subfamily A member 1)
- DEFA1 (defensin alpha 1)
- DEFB1 (defensin beta 1)
- DEFT1P (defensin theta 1, pseudogene)
- DGKQ (diacylglycerol kinase theta)
- FASLG (Fas ligand)
- FLNA (filamin A)
- GRM8 (glutamate metabotropic receptor 8)
- GSTA1 (glutathione S-transferase alpha 1)
- GSTM1 (glutathione S-transferase mu 1)
- GSTO2 (glutathione S-transferase omega 2)
- GSTP1 (glutathione S-transferase pi 1)
- GSTT1 (glutathione S-transferase theta 1)
- HBA1 (hemoglobin subunit alpha 1)
- HBA2 (hemoglobin subunit alpha 2)
- HBQ1 (hemoglobin subunit theta 1)
- HTR7 (5-hydroxytryptamine receptor 7)
- KCNJ6 (potassium inwardly rectifying channel subfamily J member 6)
- LCP2 (lymphocyte cytosolic protein 2)
- MAPT (microtubule associated protein tau)
- NEWENTRY
- NR1H4 (nuclear receptor subfamily 1 group H member 4)
- NR5A1 (nuclear receptor subfamily 5 group A member 1)
- PER3 (period circadian regulator 3)
- PLCG1 (phospholipase C gamma 1)
- POLQ (DNA polymerase theta)
- PRKCA (protein kinase C alpha)
- PRKCD (protein kinase C delta)
- PRKCE (protein kinase C epsilon)
- PRKCI (protein kinase C iota)
- PRKCQ (protein kinase C theta)
- PTGS2 (prostaglandin-endoperoxide synthase 2)
- RELA (RELA proto-oncogene, NF-kB subunit)
- REST (RE1 silencing transcription factor)
- RPSA (ribosomal protein SA)
- SELL (selectin L)
- SGIP1 (SH3GL interacting endocytic adaptor 1)
- TBP (TATA-box binding protein)
- TLR2 (toll like receptor 2)
- TLR4 (toll like receptor 4)
- YWHAE (tyrosine 3-monooxygenase/tryptophan 5-monooxygenase activation protein epsilon)
- YWHAQ (tyrosine 3-monooxygenase/tryptophan 5-monooxygenase activation protein theta)
- YWHAZ (tyrosine 3-monooxygenase/tryptophan 5-monooxygenase activation protein zeta)
